Organism: Homo sapiens
Source: ChEA3 tissue library, retina
Content: genes co-expressed with the factor in samples of this tissue

Co-expressed genes (300):
ZNF217, WASF2, EGFR, CNOT12, ANO6, RHBDF2, TNIP1, MOV10, PRKD2, MOB3A, SBNO2, NFKB2, KIRREL1, SHC1, AHNAK, TRIP10, PPM1M, BCL9L, FKBP1A, GALNS, ACO1, TPCN1, APOBEC3F, S100A6, CD82,
PLEC, KIAA0930, PLD2, FNDC3B, VANGL1, FRMD8, SDC4, ZC3H12A, LTBP4, SQOR, SLC50A1, PLEKHM2, ASAP1, SLC5A3, KIF1C, ELL, IER3, SH3BP1, AGRN, TFE3, CMTM3, RELB, GNA12, POFUT1, TM9SF4,
CC2D1B, GRB7, SNX9, OSMR, METTL27, DSG2, PNPLA6, HELZ2, PLP2, SLC8B1, COTL1, MET, ADGRG6, JAK1, MGAT4B, RNPEP, ARMC7, MAVS, SLC16A13, IFIH1, LIF, TMEM63A, CAPNS1, IQSEC2, ZC3HAV1,
RBMS2, CPNE1, SIX5, PRRG1, PIEZO1, CTSA, MYO1C, CNN2, NECAP2, CELSR1, KIF7, TXLNA, TKT, RELA, IFI35, SPR, ZC3H7B, ARHGEF35, IFNGR2, CPNE2, VAT1, PHLDB3, ELK1, SLC39A1, BAIAP2L1,
ZNFX1, RRAS2, ZDHHC7, ADGRE5, KRT18, RAB34, RGL3, ITPR3, CAPN1, RP11-331F4.4, TTC7A, BCL3, PTPN14, EPOR, KCNJ5-AS1, EHD1, ECE1, SLC25A43, CPNE8, TRIM25, RIPK4, GSS, CRAT, NUAK2, PLAU,
PEDS1-UBE2V1, BICC1, SHMT1, SUCLG2, WASHC5, CIB1, GPX4, ZNF512B, ELF4, MAP3K6, LPIN3, DNM2, ISY1-RAB43, ALDH1A3, RRAS, RBM38, EIF3I, HDAC7, APEH, CMBL, CYFIP1, DMKN, TMEM102, NDE1, TYK2,
CSNK1D, PARP14, KCTD14, ELOVL1, EBI3, SNX7, A4GALT, TWF2, GSDMD, ITGB3, PFN1, ZNF600, RIGI, RETSAT, ZNF335, NADK, CHMP1A, MICAL3, ROR1, AHCY, SH3KBP1, B4GALT5, SMURF1, CTDSPL, PCYT1A,
FDXR, ZNF860, UBE2V1, SLC4A11, ABCC1, STT3A, ANKS6, RGS19, HECTD3, AKR1B1, RPS6KA1, PRPF31, SPATA12, CH507-9B2.5, RAB13, RANGAP1, SLC12A4, NHSL3, FLII, GNL3L, SEPTIN9, RNPEPL1, SPTLC1, TNFRSF10B, FECH,
ETS1, TOP1MT, NFATC1, INPPL1, VDR, S100A11, PARP12, PHF13, TRIM14, TICAM1, CH507-9B2.1, DIAPH2, PAQR7, AIFM2, MOB3C, GRN, TNFRSF10A, GMIP, SLC25A1, TBC1D2, ADAMTSL5, ANXA4, HMSD, RP11-383F6.1, IRF3,
ATIC, NF2, TMBIM1, ZGPAT, SIPA1, UBE2CP3, EEF2, TMCO4, APOBEC3C, TRADD, ADIPOR2, LATS2, STIMATE, IL17RA, HM13, BCAR3, ULBP3, LIPA, CNTNAP3, BCL2L1, BCAT2, KLHL36, DENND3, CSNK1G2, AL589743.1,
S100A10, PRICKLE3, PSMB8, FERMT1, CAT, PADI3, KLRC2, LAMB2, LRP10, NME4, DCAF6, VAMP3, AKT1S1, SLC16A5, SECTM1, SEMA3C, S100A13, SIN3B, ITGB1P1, SYMPK, ANXA11, LBX2, EIF4G1, TGFA, CBX6,
CHST7, NFKB1, GOLPH3, UBASH3B, MSANTD3, CYB5R3, ESYT1, RTEL1, RHOF, RAI14, MTMR12, PTBP1, PRKAG2, RP13-39P12.2, ASCC2, SACK1H, EPHB4, LAMB3, LOXL2, NEK6, IRF2BPL, TBC1D9B, SELENON, PLXNB2, TLCD1

Transcription factor: SMAD3 (SMAD family member 3)
